Organism: Homo sapiens
Source: Enrichr library Rummagene signatures
Set type: gene sets mined from supplementary tables of open-access papers
Resource: https://rummagene.com/

Labelled down (537):
AAK1, ABCA7, ABCF3, ABCG1, ABHD17B, ACAP3, ACIN1, ADNP2, ADPRS, AFF4, AHCTF1, AKAP8, AKAP8L, ALG13, ANAPC2, ANKHD1, ANKHD1-EIF4EBP3, ANKRD12, ANKRD13D, ANKZF1, ANO9, AP1G1, APPL2, ARFGAP1, ARHGEF18,
ARHGEF7, ARID4B, ARID5A, ARIH1, ARRDC2, ASB8, ASXL1, ATF7IP2, ATG16L1, ATG16L2, ATG4D, ATOSA, ATP2B1, ATXN1L, ATXN7, BACH2, BAG3, BBX, BCAS2, BCL11B, BCL3, BCL9L, BCLAF1, BICRA, BIRC3,
BMAL1, BPTF, BRD1, CAPN10, CARMIL2, CASP8, CBX4, CCAR1, CCDC59, CCDC88B, CCDC88C, CCNL1, CCNL2, CCNT1, CCNT2, CCR4, CCR7, CD28, CD83, CDK10, CDK11A, CDK11B, CDK12, CDK16, CDK17,
CDR2, CELF1, CEMIP2, CENPT, CHD1, CHD2, CHD3, CHKB, CIRSR, CLASRP, CLK1, CLK3, CLK4, CLP1, CNOT6L, CNTRL, COG1, COG3, CORO7, CREBBP, CREBZF, CREM, CRNKL1, CRY2, CRYBG1,
CSGALNACT2, CSNK1D, CSRNP1, CTC1, CTDSPL2, CUL5, DBF4, DCAF15, DCAF8, DCTN4, DCTN6, DDIT3, DDX17, DDX56, DDX6, DENND4B, DENND6A, DGKA, DGKD, DHRS3, DHX15, DHX36, DHX38, DHX8, DIP2A,
DIS3, DIS3L2, DMTF1, DNAJB1, DPH1, DUS3L, DUSP5, DYNLT1, ECHDC2, EDC4, EIF1AD, EIF1B, EIF2AK3, EIF5, ELF2, EML4, ERCC3, ERCC5, ETF1, EZH1, EZR, FAM177A1, FAM193A, FAM193B, FAM76B,
FANCA, FASTKD5, FBXL3, FBXO3, FBXO33, FCER1A, FCHO1, FCHSD1, FHIP2B, FLYWCH1, FNBP4, FOSL2, FOXK1, FOXP1, FRYL, FURIN, FZR1, G3BP2, GABARAPL1, GABARAPL3, GADD45A, GADD45B, GCC1, GCC2, GET4,
GMEB2, GNAQ, GOLT1B, GON4L, GPCPD1, GPR132, GPR18, GPR183, GTF2B, HAUS3, HBA1, HBA2, HBP1, HDAC10, HECTD1, HGS, HIF1A, HIP1R, HIPK1, HIVEP1, HNRNPH1, HSH2D, HSPA13, HSPA9, ICOS,
IFNGR1, IFRD1, IKZF5, IL11RA, IL6ST, INPPL1, IP6K1, IREB2, IRF2BP2, IRF9, IRS2, ISCA1, JAK3, JMJD1C, JMJD6, JOSD1, JUND, KANSL2, KAT6A, KBTBD2, KDM2A, KDM3A, KDM3B, KDM6A, KDM6B,
KHNYN, KLF3, KLHL24, KMT2E, LEPROTL1, LIMK2, LMBR1L, LMF2, LPIN1, LRIG1, LRRC37A, LRRC37A2, LRRC37A3, LRRC37B, LSG1, LTBP3, LUC7L, LUC7L3, LYPD3, LZTR1, MAFK, MAML2, MAN2A2, MAN2C1, MAP2K7,
MAP3K1, MAP3K14, MAP4K4, MAPK1IP1L, MAPK8IP3, MAU2, MBIP, MED13L, MED17, MED6, MEF2D, MEPCE, METRNL, METTL16, METTL17, MIDEAS, MIDN, MOAP1, MPHOSPH10, MPHOSPH9, MSL2, MTERF4, MTFP1, MTMR6, MXI1,
MYBBP1A, MYO15B, MYO9B, NAA16, NBEAL2, NCOA3, NDST2, NECAP1, NEMF, NFE2L2, NFKBIZ, NFRKB, NGDN, NIPBL, NISCH, NLRC5, NLRP1, NOL11, NOL4L, NOL8, NOP2, NOP58, NR4A2, NUMA1, NUP153,
NXF1, OFD1, OGA, OGT, OSBP, OSER1, P2RY10, PAFAH1B2, PAG1, PAN2, PAN3, PARP6, PASK, PDE4B, PDE4D, PDP1, PELI1, PER1, PFKFB3, PGGHG, PGRMC2, PHC3, PHF12, PHF3, PIK3CA,
PIK3CD, PIK3IP1, PIK3R1, PIK3R5, PILRB, PIM3, PIP4P1, PKD1, PLA2G6, PLCB2, PLCD1, PLCG1, PLK3, PNN, PNPLA8, POLR3E, POLRMT, PPAN, PPAN-P2RY11, PPARD, PPIG, PPP1CB, PPP1R16B, PPP1R35, PRDM2,
PRKCQ, PRP4K, PRPF38B, PRPF39, PRRC2C, PTCD3, PTGER4, PTP4A1, PYROXD1, QRICH1, R3HDM2, RAB11FIP4, RAB21, RAB30, RAB8B, RABGGTB, RASGRP2, RB1CC1, RBBP6, RBM25, RBM38, RBM39, RBM5, RC3H2, RERE,
REV1, REXO1, RFC1, RGCC, RGS1, RGS2, RHOT2, RNF125, RNF19A, RNF44, RNMT, RORA, RPS4X, RSF1, RSRC2, RSRP1, S1PR1, SAFB2, SAMSN1, SBDS, SBNO2, SC5D, SCAF8, SDCBP, SDE2,
SEC14L2, SECISBP2L, SELENOK, SELENOO, SERINC1, SERINC5, SESN3, SETD1B, SETD2, SETD5, SF1, SF3B1, SFI1, SFPQ, SFSWAP, SGSH, SGSM2, SGTB, SIK1, SIN3B, SIRT1, SLC12A6, SLC20A1, SLC25A28, SLC25A36,
SLC25A37, SLC25A45, SLC2A14, SLC2A3, SLC38A2, SLC5A6, SLC7A5, SLC7A6, SMAD4, SMAD7, SMCR8, SNRK, SNRNP70, SPEN, SPPL2B, SPTBN1, SPTY2D1, SREBF1, SREK1, SRRM1, SRRM2, SRRT, SRSF11, SRSF2, SRSF6,
STK4, STX16, SUN1, SUPV3L1, TAMALIN, TBC1D15, TBC1D2B, TCERG1, TCP11L2, TENT5C, TFIP11, TGIF1, TGIF2, THAP7, THRA, THRAP3, THUMPD1, TIAM1, TIPARP, TLK2, TMC8, TMEM131L, TMEM259, TMEM63A, TNFRSF10A,
TNFRSF10B, TNFRSF10C, TNFRSF10D, TNFRSF25, TNIK, TNK2, TOE1, TP53BP2, TPCN1, TRAF1, TRAPPC14, TRIM13, TRMO, TRMT1, TRMU, TSPAN32, TUBGCP6, TUT4, TYK2, TYW1, TYW1B, UBA7, UHRF2, UPF1, USF1,
USP11, USP15, USP20, USP3, USP36, VAMP1, VIRMA, VPS37B, WDR33, WDR43, WDR48, WDR59, WDR74, WHAMM, XAB2, YJU2B, YPEL5, YY1AP1, ZBED5, ZBTB10, ZBTB17, ZBTB18, ZBTB7A, ZC3H12A, ZC3H12D,
ZFP36, ZMIZ2, ZNF274, ZNF276, ZNF3, ZNF316, ZNF317, ZNF394, ZNF395, ZNF800, ZSCAN18, ZSCAN25

Gene list: PMC4636226-pone.0141171.s004.xls-Genes Down mRNA-Unnamed 4
Study: PMC4636226
